GO term: tetrahydrofolyl-poly(glutamate) polymer binding
Species: Gallus gallus
Database: Gene Ontology annotations
Description: Binding to tetrahydrofolyl-poly(glutamate) polymer.
Identifier: GO:1904493
Parent terms: is a small molecule binding
Aspect: molecular function
Evidence codes: IEA electronic annotation

Genes annotated directly (1):
- FOLH1 (folate hydrolase 1): enables, IEA
